NB7
Homo sapiens, Enrichr library DepMap CRISPR GeneDependency CellLines 2023

Set type: genes whose CRISPR knockout reduces the fitness of a cancer cell line
Resource: https://depmap.org/

Genes (881):
AAGAB AARS2 AASDHPPT ABHD17A ACACA ACAD9 ACD ACTR5 ADAM11 ADAM21 ADAMTSL4 ADAP2 ADAT2 ADAT3 ADM5 AFDN AGPAT5 AHCYL1 AHDC1 AIFM1 ALG6 ALG8 ALOXE3 AMBRA1 ANAPC13
ANAPC7 ANKRD11 ANKRD36 ANKRD49 ANKRD52 ANKRD54 AP1G1 AP2A1 AP2B1 APC2 AQP7 ARF1 ARF6 ARHGEF7 ARID2 ARMC5 ARPC2 ASCC3 ASF1A ASH1L ASH2L ASPHD2 ASS1 ATAD3A ATAD5
ATIC ATP13A1 ATP2B4 ATP5MC1 ATP5ME ATP5MG ATP5MGL ATP5PF ATP5PO ATP8B2 ATPAF2 ATXN10 AURKAIP1 B3GAT3 B3GNT3 BARD1 BAZ1B BCS1L BIRC6 BLOC1S2 BNIP2 BRAT1 BRCA2 BRD7 BRPF1
BTAF1 C12orf75 C18ORF21 C1D C1orf74 C1QBP C1QTNF4 C2CD4D C5orf15 C9orf78 CAD CAMLG CAND1 CAPRIN1 CARS2 CCDC106 CCDC12 CCDC22 CCDC25 CCDC32 CCDC6 CCDC77 CCDC87 CCDC93 CCND3
CD2BP2 CDC42SE1 CDIN1 CEACAM6 CEACAM8 CEP135 CEP152 CEP295 CEP43 CEP44 CEPT1 CFAP410 CHCHD10 CHD8 CHTF18 CHTF8 CIP2A CISD2 CIT CLPP CLPX CLUH CNBP CNN2 CNOT2
CNOT6L CNOT7 CNOT9 CNPY2 CNTNAP3B COA3 COA5 COA6 COA7 COASY COG2 COG6 COG7 COL7A1 COMMD3 COMMD5 COMMD6 COPS7B COQ2 COQ3 COQ5 COQ7 CORO1C CORO6 COX10
COX11 COX14 COX15 COX16 COX18 COX4I1 COX5B COX6B1 COX6C CPOX CREBBP CS CSDC2 CSK CTC1 CTDNEP1 CUL2 CWC25 CXADR CXXC1 CYB5R4 CYC1 DARS2 DCAF6 DCP2
DCPS DCTN1 DDA1 DDI2 DDX1 DDX28 DHRS4L2 DHX30 DHX35 DICER1 DLGAP5 DMAC1 DMAC2 DMXL1 DNAAF5 DNAJC13 DNAJC19 DNAJC24 DNAJC6 DNLZ DNM1 DOCK6 DOLK DOLPP1 DPCD
DPH1 DPH2 DPH5 DPH6 DPPA3 DPY30 DRAP1 DROSHA DUSP22 DUXA EAF1 EARS2 ECSIT EDC4 EEF1A1 EEFSEC EGR2 ELMOD3 ELOA ELOF1 EMC1 EMC2 EMC4 EMC6 EMC8
ENO1 ENSA EPC2 EPHA10 EPOP ERAL1 ERBB3 ERCC6L EXOC2 EXOC4 EXOC8 EXTL3 EZR FAAP100 FAAP20 FAM229A FAR2 FARS2 FASN FASTKD5 FBXL12 FBXW7 FCGR1A FCHO2 FDX1
FERMT2 FIBCD1 FIG4 FKBPL FOXRED1 FUBP1 GADD45GIP1 GATAD1 GATAD2A GATB GATC GCN1 GCSH GET1 GET4 GFM1 GFM2 GGT1 GGT5 GGTLC1 GIGYF2 GJA5 GLCE GLI1 GLMN
GLRX3 GLRX5 GNA12 GNA13 GOLT1B GON4L GPAT2 GPATCH1 GPI GPR179 GRAP GRK2 GRSF1 GSK3B GSTM5 GTPBP10 GTPBP3 GTPBP8 H2BC17 H3-3B H3C7 HAPLN2 HAPSTR1 HARS2 HCCS
HCN2 HEATR3 HELZ HEMK2 HEXIM1 HIBCH HIC2 HIGD2A HIKESHI HJV HK2 HLA-A HMBS HNF1B HNRNPA2B1 HORMAD1 HSD17B10 HSD17B12 HSP90AA1 HSP90AB1 HSPA14 HTT HUS1 IBA57 ICAM3
ICE2 IDI1 IER3IP1 ILK IMPDH2 INPP5K INTS10 INTS13 INTS14 INTS15 INTS4 IPO4 IQCF3 ISCA1 ITGAV ITGB1 ITGB5 KATNB1 KCNJ9 KCTD21 KDM1A KDM8 KDSR KIF14 KIF2A
KIF2B KLF10 KLF16 KLRC2 KMT2A KMT5B KNTC1 KRT14 KRT23 KRTAP5-1 KXD1 LAGE3 LARP1 LARS2 LCE1F LCE2C LCE3C LDB1 LENG1 LENG8 LGALS3BP LGALS9 LIAS LIG1 LIG3
LIN54 LIN9 LLPH LMTK1 LSM14A LTB4R LUC7L2 LYRM7 MARK2 MBTPS2 MCAT MCMBP MDM2 MECR MED10 MED15 MED16 MED19 MED23 MED24 MED25 MED7 MESD METTL1 METTL17
MIB2 MICOS10 MIIP MIMS1 MIPEP MMGT1 MON2 MPV17L2 MRE11 MRM2 MRM3 MRPL1 MRPL11 MRPL12 MRPL13 MRPL14 MRPL15 MRPL16 MRPL17 MRPL18 MRPL19 MRPL2 MRPL20 MRPL22 MRPL23
MRPL24 MRPL28 MRPL3 MRPL30 MRPL40 MRPL44 MRPL46 MRPL47 MRPL48 MRPL50 MRPL51 MRPL52 MRPL54 MRPL58 MRPL9 MRPS15 MRPS17 MRPS18B MRPS18C MRPS2 MRPS25 MRPS26 MRPS27 MRPS28 MRPS30
MRPS31 MRPS33 MRPS35 MRPS6 MRPS7 MRPS9 MSI2 MSL1 MTERF1 MTERF4 MTF1 MTFMT MTG1 MTIF2 MTO1 MTRF1L MYBL2 MYCN MYO15A MYO1H MYRF MZF1 NAA35 NAA38 NADK
NAF1 NARS2 NASP NCKAP1 NCOA4 NCSTN NDE1 NDUFA1 NDUFA10 NDUFA13 NDUFA2 NDUFA3 NDUFA6 NDUFA8 NDUFA9 NDUFAF3 NDUFAF4 NDUFAF6 NDUFAF7 NDUFB1 NDUFB11 NDUFB2 NDUFB4 NDUFB5 NDUFB6
NDUFB8 NDUFC1 NDUFS1 NDUFS2 NDUFS3 NDUFS7 NDUFV1 NDUFV2 NECTIN4 NEK1 NFRKB NFU1 NGRN NIPA2 NME6 NMNAT1 NOA1 NOL4L NONO NOSIP NPEPPS NPM1 NR0B2 NR2C2AP NRAS
NRDC NSMCE1 NSMCE2 NSMCE4A NSUN4 NTAN1 NUBPL NUP188 NUP35 NUPR2 NXT1 ODF1 ODR4 ORC2 ORC3 OSCP1 OTUD5 OXSM P3H4 P4HA2 PABIR1 PAK4 PALB2 PAN2 PARD3
PARD6B PARL PARN PARS2 PARVA PBRM1 PBX1 PCDHB7 PCM1 PCNT PDCL PDE12 PDPR PDSS1 PDSS2 PDZK1 PEF1 PET117 PEX11B PGLS PGM3 PHC1 PHF12 PIAS1 PIGV
PIH1D1 PIK3R4 PIN4 PITRM1 PKN2 PLEKHM1 PML PMVK PNISR PNKP POGLUT1 POLE3 POLE4 POLG POLG2 POLR1G POLR2M POU2F1 PPA2 PPIH PPP6C PQBP1 PRDM10 PRKCI PRKRIP1
PRMT7 PRORP PRRC2A PSG4 PSMG1 PSTK PTBP1 PTCD1 PTCH2 PTDSS1 PTK2 PTMS PUM1 PUM3 PYM1 PYURF QRICH1 QRSL1 RAB11A RAB11FIP4 RAB18 RABL3 RAD50 RALGAPA1 RANBP1
RANBP3 RAPGEF1 RARS2 RASA2 RASGRP2 RBFA RBIS RBM10 RBM33 RCC1L RETREG3 RETSAT REV3L REXO1 REXO2 RHBDF1 RHOA RHOT2 RIC8A RLF RMI2 RMND1 RNASE11 RNASEH1 RNASEH2A
RNF168 RNF6 RPIA RPL13A RPL15 RPL21 RPL23A RPL35A RPL36A RPL6 RPL7L1 RPRD1B RPS10 RPS2 RPSA RPUSD3 RPUSD4 RRN3 RSPH9 RSU1 RTN3 RTN4IP1 RTRAF RTTN S100A14
SAFB SAR1A SCLY SCO1 SCO2 SCYL1 SDHA SEPHS1 SEPHS2 SEPSECS SERINC4 SETD1B SETD2 SETD5 SETDB1 SGPP1 SIGLEC11 SIVA1 SLC11A2 SLC25A1 SLC25A26 SLC25A28 SLC25A37 SLC25A51 SLC2A1
SLC30A7 SLC30A9 SLC31A1 SLC35A2 SLC35B2 SLC7A8 SLF1 SLIRP SLK SMARCA4 SMARCC1 SMG1 SMIM1 SMYD5 SNAP29 SNRPA SNRPD3 SNX27 SOX11 SPICE1 SPINT1 SPNS1 SPRR1A SPRR1B SPTLC2
SPTSSA SRD5A3 SREK1 SRRD SSBP1 SSBP3 STARD3 STARD7 STAT2 STEAP3 STIP1 STK11 STK40 STN1 STRIP1 STT3A SUCLA2 SUPT3H SUPT7L SURF4 SVBP SZRD1 TACC3 TADA1 TADA3
TAF11 TAF13 TAF6L TAFAZZIN TAMALIN TAPT1 TAX1BP3 TBC1D10B TBC1D28 TBC1D31 TCEA1 TEAD4 TECR TEDC1 TEDC2 TEFM TEKT4 TEN1 TEX44 TFB1M THEM5 TIMM50 TIMMDC1 TIPRL TJP1
TKT TLN1 TM2D2 TMEFF1 TMEM11 TMEM126B TMEM127 TMEM167A TMEM242 TMEM41B TNPO1 TNS3 TOMM70 TOP6BL TOR2A TP53BP2 TPRKB TRIM28 TRIP12 TRMT10C TRMT6 TRMT61A TRNAU1AP TRUB2 TSEN34
TSFM TSGA10IP TSLIG3B TUBB2B TUBD1 TUBE1 TUFM TWNK TXN2 TXNRD1 UAP1 UBA6 UBAP2L UBC UBE2K UBE2Z UBR5 UCHL5 UFL1 UGT2B15 UGT2B28 UNC50 UQCC2 UQCC3 UQCRB
UQCRQ UROS USE1 USF2 USP14 USP32 USP34 UTP14A UXS1 VANGL2 VCL VCPIP1 VEZF1 VEZT VMA21 VPS29 VPS35L VPS50 VPS52 VTI1B WARS2 WASHC2C WASHC3 WASHC5 WBP4
WDR36 WDR4 WDR70 WRAP73 XAGE3 XPNPEP3 XRCC2 XYLT2 YAP1 YBEY YIPF5 YLPM1 YME1L1 YWHAZ ZBTB2 ZC3H10 ZC3H4 ZC3HC1 ZEB2 ZFC3H1 ZFP36L2 ZMYND8 ZNF143 ZNF217 ZNF236
ZNF366 ZNF468 ZNF687 ZRANB2 ZW10 ZWILCH
